L-alanine transport
Gallus gallus, Gene Ontology annotations

The directed movement of L-alanine, the L-enantiomer of 2-aminopropanoic acid, into, out of or within a cell, or between cells, by means of some agent such as a transporter or pore.

Identifier: GO:0015808
Parent terms: is a L-amino acid transport; is a alanine transport
Child terms with annotated genes: L-alanine transmembrane transport (2)
Aspect: biological process
Evidence codes: IBA biological aspect of ancestor; IEA electronic annotation

Genes annotated directly (2):
- SLC1A4 (solute carrier family 1 member 4): involved in, IEA
- SLC36A4 (solute carrier family 36 member 4): involved in, IBA; IEA

Further genes annotated to more specific terms (1):
- SLC38A4 (solute carrier family 38 member 4)
